Organism: Sus scrofa
Source: Gene Ontology annotations
Aspect: cellular component
Evidence codes: IEA electronic annotation

Genes annotated directly (1):
- APP (amyloid beta precursor protein): part of, IEA

GO term: amyloid-beta complex
Protein complex involved in modulation of signaling and synaptic function in the brain, predominantly in the cerebral cortex and hippocampus. Forms dimers and multimers of amyloid beta peptide 40 and peptide 42 (proteolytic cleavage products of amyloid beta A4 protein, also known as amyloid beta precursor protein). Mostly found in the extracellular space with a proportion occurring as membrane-bound species. Influences synaptic plasticity through various receptors, mediates dendritic spine loss leading to decreased synapse density, inhibits long-term potentiation (LTP) and enhances long-term depression (LTD). Soluble multimeric form is the main pathogenic species linked to Alzheimer's disease.
Identifier: GO:0106003
Synonyms: Abeta complex; amyloid beta complex; beta amyloid complex; beta-amyloid complex; betaA complex
Parent terms: is a protein-containing complex
